# peptide-methionine (S)-S-oxide reductase activity

Organism: Canis lupus familiaris
Source: Gene Ontology annotations
Aspect: molecular function
Evidence codes: IBA biological aspect of ancestor; IEA electronic annotation

Catalysis of the reaction: L-methionyl-[protein] + [thioredoxin]-disulfide + H2O = L-methionyl-(S)-S-oxide-[protein] + [thioredoxin]-dithiol.

Genes annotated directly (1):
- MSRA (methionine sulfoxide reductase A): enables, IEA; IBA

Identifier: GO:0008113
Synonyms: methionine sulfoxide (protein) reductase activity; peptide-methionine-(S)-S-oxide reductase activity; protein-methionine-S-oxide reductase activity
Parent terms: is a oxidoreductase activity, acting on a sulfur group of donors, disulfide as acceptor; is a catalytic activity, acting on a protein
